muscular dystrophy-dystroglycanopathy type B1
Xenopus laevis, Alliance of Genome Resources disease annotations

A congenital muscular dystrophy characterized by muscle weakness, cognitive impairment and brain abnormalities and has material basis in mutation to the POMT1 gene that encodes O-mannosyltransferase.

Identifier: DOID:0050588
Synonyms: CMD due to dystroglycanopathy; congenital muscular dystrophy-dystroglycanopathy with impaired intellectual development, type B1; congenital muscular dystrophy, POMT1-related; MDDGB1; MUSCULAR DYSTROPHY-DYSTROGLYCANOPATHY (CONGENITAL WITH IMPAIRED INTELLECTUAL DEVELOPMENT), TYPE B, 1; muscular dystrophy-dystroglycanopathy (congenital with impaired intellectual impairment), type B, 1
Parent terms: is a autosomal recessive disease; is a muscular dystrophy-dystroglycanopathy type B; is a intellectual disability
Evidence codes: IEA electronic annotation

Associated genes (1):
- pomt1.S (protein-O-mannosyltransferase 1 S homeolog): implicated via orthology, IEA based on POMT1 (Hsa)
